Organism: Candida albicans SC5314
Source: Gene Ontology annotations
Aspect: biological process
Evidence codes: IEA electronic annotation

Genes annotated directly (2):
- CDC6 (AAA family ATPase): acts upstream of or within, IEA
- CDC7 (serine/threonine protein kinase): acts upstream of or within, IEA

GO term: positive regulation of DNA replication initiation
Any process that activates or increases the frequency, rate or extent of DNA replication initiation involved in mitotic DNA replication.
Identifier: GO:1903468
Synonyms: positive regulation of DNA replication initiation involved in mitotic cell cycle DNA replication; up regulation of DNA replication initiation involved in mitotic cell cycle DNA replication; up regulation of DNA replication initiation involved in mitotic DNA replication; up-regulation of DNA replication initiation involved in mitotic cell cycle DNA replication; up-regulation of DNA replication initiation involved in mitotic DNA replication; upregulation of DNA replication initiation involved in mitotic cell cycle DNA replication
Parent terms: is a positive regulation of DNA-templated DNA replication initiation; is a positive regulation of mitotic cell cycle DNA replication; is a regulation of mitotic DNA replication initiation
Regulates: positively regulates mitotic DNA replication initiation
